# Pustule

Organism: Homo sapiens
Source: Human Phenotype Ontology gene annotations

A small elevation of the skin containing cloudy or purulent material usually consisting of necrotic inflammatory cells.

Genes with this phenotype in their diseases (44):
- ADAM17 (ADAM metallopeptidase domain 17): inflammatory skin and bowel disease, neonatal, 1 (OMIM:614328, 2/2); Neonatal erythroderma-autoinflammation-inflammatory bowel disease syndrome (ORPHA:294023, frequent)
- AP1S3 (adaptor related protein complex 1 subunit sigma 3): Generalized pustular psoriasis (ORPHA:247353, obligate)
- C4A (complement C4A (Chido/Rodgers blood group)): Behçet disease (ORPHA:117, frequent)
- CARD14 (caspase recruitment domain family member 14): Pityriasis rubra pilaris (ORPHA:2897, occasional)
- CCR1 (C-C motif chemokine receptor 1): Behçet disease (ORPHA:117, frequent)
- CIB1 (calcium and integrin binding 1): Inherited epidermodysplasia verruciformis (ORPHA:302, very frequent)
- CTSB (cathepsin B): Keratolytic winter erythema (ORPHA:50943, occasional)
- CTSC (cathepsin C): Papillon-Lefèvre syndrome (ORPHA:678, very frequent)
- DCLRE1C (DNA cross-link repair 1C): Omenn syndrome (OMIM:603554, 1/1)
- ECM1 (extracellular matrix protein 1): Lipoid proteinosis (ORPHA:530, very frequent)
- EGFR (epidermal growth factor receptor): inflammatory skin and bowel disease, neonatal, 2 (OMIM:616069, 1/1)
- ERAP1 (endoplasmic reticulum aminopeptidase 1): Behçet disease (ORPHA:117, frequent)
- FAS (Fas cell surface death receptor): Behçet disease (ORPHA:117, frequent)
- HLA-B (major histocompatibility complex, class I, B): Reactive arthritis (ORPHA:29207, very frequent); Behçet disease (ORPHA:117, frequent)
- IFNGR1 (interferon gamma receptor 1): Behçet disease (ORPHA:117, frequent)
- IL10 (interleukin 10): Behçet disease (ORPHA:117, frequent)
- IL12A (interleukin 12A): Behçet disease (ORPHA:117, frequent)
- IL12A-AS1 (IL12A antisense RNA 1): Behçet disease (ORPHA:117, frequent)
- IL17RA (interleukin 17 receptor A): immunodeficiency 51 (OMIM:613953, 1/1)
- IL1RN (interleukin 1 receptor antagonist): sterile multifocal osteomyelitis with periostitis and pustulosis (OMIM:612852, 1/1)
- IL23R (interleukin 23 receptor): Behçet disease (ORPHA:117, frequent)
- IL36RN (interleukin 36 receptor antagonist): psoriasis 14, pustular (OMIM:614204); Generalized pustular psoriasis (ORPHA:247353, obligate)
- IL7 (interleukin 7): Inherited epidermodysplasia verruciformis (ORPHA:302, very frequent)
- JAK3 (Janus kinase 3): T-B+NK- severe combined immunodeficiency due to JAK3 deficiency (ORPHA:35078, occasional)
- KLRC4 (killer cell lectin like receptor C4): Behçet disease (ORPHA:117, frequent)
- LDHA (lactate dehydrogenase A): Glycogen storage disease due to lactate dehydrogenase M-subunit deficiency (ORPHA:284426, frequent)
- LPIN2 (lipin 2): Majeed syndrome (ORPHA:77297, very frequent)
- MEFV (MEFV innate immunity regulator, pyrin): Sweet syndrome (ORPHA:3243, occasional); Behçet disease (ORPHA:117, frequent)
- MRTFA (myocardin related transcription factor A): immunodeficiency 66 (OMIM:618847, 1/1)
- PSTPIP1 (proline-serine-threonine phosphatase interacting protein 1): PAPA syndrome (ORPHA:69126, very frequent)
- PTPN6 (protein tyrosine phosphatase non-receptor type 6): Sweet syndrome (ORPHA:3243, occasional)
- RAG1 (recombination activating 1): Omenn syndrome (OMIM:603554, 1/1)
- RAG2 (recombination activating 2): Omenn syndrome (OMIM:603554, 1/1)
- SCNN1A (sodium channel epithelial 1 subunit alpha): Generalized pseudohypoaldosteronism type 1 (ORPHA:171876, occasional)
- SCNN1B (sodium channel epithelial 1 subunit beta): Generalized pseudohypoaldosteronism type 1 (ORPHA:171876, occasional)
- SCNN1G (sodium channel epithelial 1 subunit gamma): Generalized pseudohypoaldosteronism type 1 (ORPHA:171876, occasional)
- SLC39A4 (solute carrier family 39 member 4): Acrodermatitis enteropathica (ORPHA:37, very frequent)
- SPINK5 (serine peptidase inhibitor Kazal type 5): Netherton syndrome (OMIM:256500, 1/1)
- STAT4 (signal transducer and activator of transcription 4): Behçet disease (ORPHA:117, frequent)
- STING1 (stimulator of interferon response cGAMP interactor 1): STING-associated vasculopathy with onset in infancy (OMIM:615934)
- TLR4 (toll like receptor 4): Behçet disease (ORPHA:117, frequent)
- TMC6 (transmembrane channel like 6): Inherited epidermodysplasia verruciformis (ORPHA:302, very frequent)
- TMC8 (transmembrane channel like 8): Inherited epidermodysplasia verruciformis (ORPHA:302, very frequent)
- UBAC2 (UBA domain containing 2): Behçet disease (ORPHA:117, frequent)

Further genes annotated to more specific terms (1):
- IL1R1 (interleukin 1 receptor type 1)

Identifier: HP:0200039
Synonyms: Pimple; Pustula; Pustular lesion; Pustules; Skin pustule; Skin pustules
Parent terms: is a Inflammatory abnormality of the skin
Child terms with annotated genes: Palmoplantar pustulosis (3)
